# absorption of visible light

Organism: Canis lupus familiaris
Source: Gene Ontology annotations
Aspect: biological process
Evidence codes: IBA biological aspect of ancestor; IEA electronic annotation; ISS sequence or structural similarity

The reception of a (visible light) photon by a cell, visible light being defined as having a wavelength within the range 380-780 nm.

Genes annotated directly (3):
- OPN1LW (opsin 1, long wave sensitive): involved in, ISS; IBA
- OPN1SW (opsin 1, short wave sensitive): involved in, IBA; IEA
- RHO (rhodopsin): involved in, IBA; IEA; ISS

Identifier: GO:0016038
Parent terms: is a light absorption
